termination of mitochondrial transcription (GO:0006393)
Drosophila melanogaster, FlyEnrichr library GO Biological Process GeneRIF Predicted zscore

Set type: genes predicted for the term from their co-expression with genes already linked to it

Genes (52):
- Sbp2 (SECIS-binding protein 2)
- M1BP (Motif 1 Binding Protein)
- aph-1 (anterior pharynx defective 1)
- Mt2 (Methyltransferase 2)
- Snr1 (Snf5-related 1)
- PQBP1 (Poly-glutamine tract binding protein 1)
- Grip75 (Grip75)
- ash2 (absent, small, or homeotic discs 2)
- Ced-12 (Ced-12)
- thoc5 (thoc5)
- Sce (Sex combs extra)
- Bub3 (Bub3)
- pch2 (pachytene checkpoint 2)
- Hel25E (Helicase at 25E)
- Spc25 (Spc25)
- ZIPIC (Zinc-finger protein interacting with CP190)
- atms (antimeros)
- Caf1-55 (Chromatin assembly factor 1, p55 subunit)
- MRG15 (MORF-related gene 15)
- Nlp (Nucleoplasmin)
- CSN8 (COP9 signalosome subunit 8)
- U2af50 (U2 small nuclear riboprotein auxiliary factor 50)
- san (separation anxiety)
- His2Av (Histone H2A variant)
- CycC (Cyclin C)
- gammaTub23C (gamma-Tubulin at 23C)
- CSN3 (COP9 signalosome subunit 3)
- Prp19 (Pre-RNA processing factor 19)
- boca (boca)
- Su(var)205 (Suppressor of variegation 205)
- asun (asunder)
- Ada3 (transcriptional Adaptor 3)
- aurB (aurora B)
- HP4 (Heterochromatin protein 4)
- mtTFB2 (mitochondrial transcription factor B2)
- csul (capsuleen)
- JMJD6 (Jumonji domain containing 6)
- CSN6 (COP9 signalosome subunit 6)
- wls (wntless)
- tsr (twinstar)
- Mesh1 (Metazoan SpoT homolog-1)
- FRG1 (FSHD region gene 1)
- YL-1 (YL-1)
- ix (intersex)
- HDAC1 (Histone deacetylase 1)
- pea (peanuts)
- HDAC3 (Histone deacetylase 3)
- holn1 (hole-in-one)
- Gas41 (Gas41)
- SkpA (SKP1-related A)
- Wdr82 (WD repeat domain 82)
- Gen (XPG-like endonuclease)
